Organism: Homo sapiens
Source: MSigDB 2026.2.Hs, GO biological process

Members (10):
CNTNAP2, DCANP1, DRD2, HTT, NEUROG1, NRXN1, NRXN2, SHANK3, STRA6, TIFAB

Gene list: GOBP_MECHANOSENSORY_BEHAVIOR
mechanosensory behavior
Exact source: GO:0007638
